Organism: Candida parapsilosis CDC317
Source: Gene Ontology annotations
Aspect: cellular component
Evidence codes: IEA electronic annotation

Genes annotated directly: located in, IEA (10):
- ACT1 (actin)
- BNI1 (formin)
- CDC10 (septin)
- CDC12 (septin)
- CDC3 (septin)
- HOF1 (formin-binding protein)
- IQG1 (Iqg1p)
- MYO1 (myosin 1)
- RGD1 (Rgd1p)
- SEP7 (septin)

GO term: mitotic actomyosin contractile ring, proximal layer
The region of the mitotic actomyosin ring adjacent to the plasma membrane where membrane bound scaffolds are located.
Identifier: GO:0120104
Synonyms: actomyosin contractile ring, proximal layer
Parent terms: is a cellular anatomical structure; part of mitotic actomyosin contractile ring
